Organism: Homo sapiens
Source: Enrichr library PFOCR Pathways 2023
Set type: genes read from a pathway figure of a published paper
Resource: https://pfocr.wikipathways.org/

Genes (10):
- CD40 (CD40 molecule)
- S1PR1 (sphingosine-1-phosphate receptor 1)
- PLG (plasminogen)
- TRF
- CXCR3 (C-X-C motif chemokine receptor 3)
- TH (tyrosine hydroxylase)
- GC (GC vitamin D binding protein)
- TF (transferrin)
- PF4 (platelet factor 4)
- SPHK1 (sphingosine kinase 1)

Gene set: PMC3428061 F2
Study: PMC3428061
